Gene set: SKMEL31
Species: Homo sapiens
Database: Harmonizome dataset CCLE Cell Line Gene Expression Profiles
Description: disease: malignant melanoma (Cell Line Ontology, CLO_0009046)
Set type: cell line
Association: gene-cell line associations by differential expression of gene across cell lines
Measurement: gene expression by microarray

High expression (350):
MYOZ2, CSPG4, SHISA4, TNS3, STRA6, MAGEC1, EXTL1, ST3GAL4, PCDH12, GAPDH, ITIH6, TBXA2R, SYNM, CHPF2, BFSP1, C1orf216, IMMP2L, TPMT, IFFO1, ZNF827, KIF6, TULP3, S100B, TRPM8, FMOD,
COL9A3, CIMAP1C, ABCB4, TBL2, MOSMO, MOG, DCSTAMP, FGL2, LGI4, COPS7A, RPL23AP32, ST8SIA5, SEMA3B, A2M, GAS7, BCAP29, CHPF, PIP4P2, SARAF, DYNLT3, ASB9, OR7C1, CADM4, ANO2, RFTN2,
CLEC1A, PKNOX2, KIAA1755, DNAH9, ITIH5, EMCN, GOLT1B, P2RY12, MCAM, SH3KBP1, GAL3ST4, TNS2, PTPRZ1, LOC100130705, NDE1, LOXL4, REG3G, PGAP6, SND1, DSTYK, LOC100129361, HTATSF1P2, TRPV4, LHFPL2, SLC23A2,
FKBP14, GRIK2, TYRO3, TMEM242, IBSP, NRBP2, PLOD1, MMP17, AGPAT1, MYOT, KCNN4, PLOD3, ANKH, PLP1, WWC3, PRNP, CD36, SELENON, B3GAT3, MICAL3, BOD1L2, LOC100505498, THBS2, NPY6RP, COL11A1,
LINC00189, LINC02915, ZCCHC24, ZNF106, SH3TC2, MMP15, FHL5, LOC100506459, FRMD4A, SECISBP2L, WDR64, PLXNB3, TSPAN11, LTBR, MPZ, MAGOHB, MGAM, ATP6AP2, SSH1, DAAM2, PLA2G5, TRAPPC14, ECSCR, DNAI3, AGK,
GPR155, RNASE1, TMTC2, MAMDC2, GDNF, SERPINA3, LMF1, PHLDA3, SLC35B2, CLEC2B, PCDHB16, FOXD3, TCP11, ATN1, SLC35F1, GALNT11, LRRTM4, SRGAP2, TMEM167A, FXYD1, CREBL2, MOSPD2, FAM167B, VPS41, RHOQ,
INMT, ACSBG1, SNHG9, ARSK, LOC286437, RNASEL, AP5Z1, SOX8, SPRED1, TSC22D4, FAM234A, MAGED2, PMP2, SDC3, CYP19A1, OSTM1, P3H1, CNP, KRTAP13-1, SASH1, TPST1, SEC24A, GLB1L, SCRG1, NMNAT1,
KLHL34, SLC37A3, KIF13B, SNRPB2, EIF2AK4, VPS13D, ANKS1A, MBL2, FOXD2, TAF7L, TLR7, FBXL9P, PTCHD4, SEMA3E, PLA1A, C7orf25, LRP12, ENDOD1, LOC100506457, LOC643085, INPP5F, CLEC12B, LOC100506827, LIF, ST8SIA1,
PEX12, ARMCX3, TEX41, SMPD1, CPXM2, CDK2AP1, DACT3, RINT1, STPG1, PPT2, COL16A1, MAGEB1, SPRY4, SLC26A4, PDGFA, LOXL3, ASPA, SLC16A4, COL4A4, TRIM51, CD163L1, ETFRF1, FASTK, ARPC1B, CA5B,
GTF2H5, NGFR, TAS2R38, BAALC, SLC22A17, BIN3, ASB11, PCDHB15, SVIP, DPY19L1, RNF216, ARNT2, COG6, LPAR4, BCAS3, TRIM48, LRRC39, DNASE2B, CHL1, SORCS1, CFAP70, HORMAD2, BCHE, KDM5C, CLDN20,
RNF14, IGSF3, GNPTG, AEBP1, CDKN1A, MINAR1, ACP5, STARD3NL, LINC00327, PHF1, SOX10, HR, MFSD12, TMED9, AP1S2, BICD1, PABPC5, TOMM7, CTNNBIP1, EPS8, CUBN, PDAP1, FAM114A1, ANKIB1, PDXDC1,
SHC4, LINC00310, SEC14L2, PMP22, CITED1, LPP-AS2, TUBB2A, DAG1, LDLRAP1, MAGED1, SHROOM2, SPATA6, PPFIBP1, TM7SF3, SPARCL1, GPNMB, C7orf57, ZCCHC17, CST8, COL15A1, FERRY3, PLEKHO2, IL1RAPL1, RCN2, TMEM140,
CLCC1, HMCN1, LOC646268, CHM, DEFB124, MYO10, MICALL2, LOC100505710, LOC257396, EMC7, DRP2, SYN3, LRRC23, SDF4, HEXB, AKAP6, POPDC2, TRAF1, USP5, SPESP1, RRM2B, SERPINE2, SLC9C2, EDNRB, ATOX1,
BRSK1, P2RX6, AFAP1, C8orf48, ECM1, HTR2B, TRPM3, ASTN2, APOLD1, PLEKHA4, SLC17A4, HERC2, C5orf15, CMTM5, SPARC, OAF, EGR3, ERGIC2, FARP2, PAGE1, MLF2, GPR19, ADRA2A, GOLM2, TAX1BP1

Low expression (424):
ARL6IP4, SFXN4, CDK9, RPS24, MAGOH, COA7, MED6, EDN2, UCK2, MAT2A, GGT5, HNRNPF, POGK, CWF19L1, GLMN, LGALS4, APH1A, CHMP1B, ADRA2B, DEDD, ALPL, SUPT16H, CPSF3, CSF3, SUSD3,
GZMH, GPR88, FAAP24, RBM22, ESR2, PSENEN, HDGF, ZBTB37, TIAL1, HNRNPH1, FGF11, NKAPD1, SEBOX, SARDH, NLGN3, PNP, MAP2K7, SLC6A11, PRIM2, LTA4H, PPP2R2D, ZW10, RBM7, DUSP12, C9orf163,
BARHL1, LOC400548, AASDHPPT, TIMM8B, RSPO1, FXN, TADA1, AWAT1, TUSC7, CWF19L2, MRPS2, PMF1, GPD1, TAF1B, UPK2, CCDC6, MRPS9, ST20-AS1, ADAM17, TMEM123, SSTR2, NOXA1, ZFYVE9, GEMIN2, PTEN,
MAB21L4, SERBP1, GDPD3, C8B, SLC39A11, EPB41, SAXO4, ACTL7A, NMRK2, USP21, LBX1, PTBP3, MRPL11, NPAT, IKZF5, NHERF1, PDCD2L, MSR1, SRSF5, ZNF41, KIAA1328, SPPL2C, RPS6, ALG9, CUL5,
PFDN6, NGDN, RNF212, BTG4, FLAD1, DCAF6, HNRNPDL, NEXN-AS1, U2AF1L4, ANP32B, HPCA, PPP4R3A, INO80C, ANKLE1, GRIN3B, ACRBP, PRKCI, PRPF4, PGC, SLC25A19, SEH1L, ST6GALNAC4, DCUN1D5, ZSCAN10, GHRLOS,
PRMT1, PSEN1, NDUFS2, LRRC42, ISG20L2, APEX1, ZNF146, CDSN, ATP2A1, ARF6, CHTOP, PLA2G12B, UMOD, USP28, ILF2, KLK12, USP49, PPP2R1B, SNAPIN, TMEM221, KIF12, ACAT1, SRD5A2, GMPR2, DDX10,
OR14J1, BRME1, MLXIPL, CACNA2D2, LOC100130458, ALPI, ATP8B3, RSPH9, MCM2, ZNF644, KIF2B, LMOD2, COL18A1-AS1, PRCC, PHF5A, PFDN2, ANO7, ORC2, LSM14B, RPS3, MED18, GTF3C4, DLAT, NT5C, HAUS4,
SP3, ALB, GUCA1B, TAF8, PSPC1, CFAP92, MTA2, DCUN1D1, MPZL1, ALDH1B1, LINC00485, HIRA, CCDC120, NR1I2, DLST, INIP, PTPN2, ZNF793, RASL10B, SDHD, SFTPD, CCDC125, DNPH1, CCDC185, AQP4,
HMGB3P1, HNRNPH3, BAG5, RPL22L1, ZNF221, PPP1R2C, CRYGN, EPHA6, TMED8, RBMXL1, FLJ31356, PRDM8, C10orf55, LRSAM1, YY1, FLNB-AS1, CRYBA2, TOX4, DPYSL5, YY1AP1, SLC46A2, TSPAN32, CDC20B, NCBP1, TLK2,
PIP5K1A, LOC340017, SPINT3, SNTN, FBXO6, TRIM10, COP1, SYT15, THUMPD2, LOC340357, ST20, NSMCE4A, TRIM17, BRF1, CAMSAP1, PSG11, NDC1, EAPP, ZBTB14, CFAP68, RSPH14, C21orf91-OT1, SNRPB, CFP, PDE3A,
RPF1, EIF4A2, NPAP1, LARP4B, PPM1G, CXXC4, SNRPD1, CDX4, ADCY8, GTF3C5, CCT2, FOXE3, PIGC, SLC22A9, DNAAF2, CST9, CRABP1, OVOL3, GPR173, WDR89, OR8B8, FOXC2, PRDX3, BTF3L4, DEF6,
C20orf141, L1TD1, SET, DDX21, MUC13, CCL4, WNT8B, EXOSC2, TLE6, MIER1, GH2, PRLHR, TDP1, CDC123, SLIRP, MTF2, ECSIT, P4HTM, PRR23E, STOML2, OXA1L, GLOD4, DARS1, CCNB1IP1, ZNF48,
BCL7A, RPP25L, CARMIL2, PMVK, YLPM1, RALGPS1, KRT83, CINP, NACC1, OR52A1, GFOD3P, ISCA2, CEBPD, RUSC1, NRARP, CYP17A1, H3C8, PLIN1, PLEKHG7, DLG1, EZR, LOC100129476, MYBPH, LRP3, C19orf48P,
SPMIP8, AUH, NAA80, RCL1, ENTR1, CHCHD1, AHI1-DT, BROX, IGLV2-14, SNORD104, MTHFD1, ABI3, MRPL27, RPL38, TRMT5, PCCB, MYRF, LILRA2, UPF2, BCL2L11, CRCT1, WFDC5, OSGEP, CRB3, METTL17,
POU2F1, MYNN, ORC1, ODC1, PARP2, CRYGC, PTGES2, CIITA, ALKBH1, CSTF1, SPATA31H1, R3HDML, NHLH2, C19orf47, BUB3, SIK2, MSL2, SLC50A1, SIM1, ADAM20, FAM162A, RBM38, ZBTB1, ADGRF4, SKP2,
WDR5, RPS11, UBAC1, RUVBL1, PIAS4, UCMA, ZNHIT6, FAU, ABRAXAS2, TNFSF18, SIGLEC11, UMPS, INSRR, METTL13, ZNF653, ATP5MJ, FDX1, ABT1, KRTAP4-4, RHD, FGD5, DNAJC7, GDI2, MRPS16, PDZD8,
ITGB1BP1, USP3, TXN, GCGR, LOC100507537, CCT3, EHMT1, CDKL1, BAG1, PSMG2, S100A12, MCUB, FCGR3B, NPFF, NACA, ZNF518A, RPAP2, DNAH2, KREMEN2, LOC100506882, USF1, CFAP74, PRR32, RBM39
